Organism: Rattus norvegicus
Source: Rat Genome Database, Mammalian Phenotype annotations

Genes whose perturbation gives this phenotype (2):
- Angptl8 (angiopoietin-like 8): PMID:30042156
- Hsd11b2 (hydroxysteroid 11-beta dehydrogenase 2): PMID:26077568

Further genes annotated to more specific terms (1):
- Pmch (pro-melanin-concentrating hormone)

Phenotype: decreased fat cell size
reduction in the size of fat-storing cells found mostly in the abdominal cavity and subcutaneous tissue of mammals
Identifier: MP:0009269
Synonyms: decreased adipocyte size; decreased lipocyte size; reduced fat cell size
Parent terms: is a abnormal fat cell morphology
Child terms with annotated genes: decreased white fat cell size (1)
